Organism: Homo sapiens
Source: Harmonizome dataset GO Biological Process Annotations
Set type: biological process
Association: gene-biological process associations from curated gene annotations
Measurement: association by literature curation

Genes (14):
ADA, PNP, ADA2, AHCY, AMPD3, NUDT7, HPRT1, MAPDA, ENPP4, PRTFDC1, MLYCD, NT5E, NUDT18, NUDT9

Gene set: purine ribonucleoside catabolic process
The chemical reactions and pathways resulting in the breakdown of any purine ribonucleoside, a nucleoside in which purine base is linked to a ribose (beta-D-ribofuranose) molecule. (Gene Ontology, GO_0046130)
Link: http://amigo.geneontology.org/amigo/term/GO:0046130
